Organism: Caenorhabditis elegans
Source: Alliance of Genome Resources disease annotations
Evidence codes: IEA electronic annotation

Associated genes (1):
- npp-2 (Nuclear pore complex protein Nup85): implicated via orthology, IEA based on NUP85 (Hsa)

Disease: nephrotic syndrome type 17
A familial nephrotic syndrome that has material basis in by homozygous or compound heterozygous mutation in the NUP85 gene on chromosome 17q25.
Identifier: DOID:0080392
Synonyms: NPHS17; NUP85-RELATED CONDITION
Parent terms: is a autosomal recessive disease; is a familial nephrotic syndrome
